Organism: Drosophila melanogaster
Source: Gene Ontology annotations
Aspect: biological process
Evidence codes: IMP mutant phenotype

Genes annotated directly (1):
- moody (moody): involved in, IMP PMID:16213219

GO term: behavioral response to nicotine
Any process that results in a change in the behavior of an organism as a result of a nicotine stimulus.
Identifier: GO:0035095
Synonyms: behavioural response to nicotine
Parent terms: is a adult behavior; part of response to nicotine
